positive regulation of microtubule depolymerization
Drosophila melanogaster, Gene Ontology annotations

Any process that activates or increases the frequency, rate or extent of microtubule depolymerization.

Identifier: GO:0031117
Synonyms: microtubule destabilization; positive regulation of microtubule disassembly; up regulation of microtubule depolymerization; up-regulation of microtubule depolymerization; upregulation of microtubule depolymerization
Parent terms: is a positive regulation of microtubule polymerization or depolymerization; is a regulation of microtubule depolymerization; is a positive regulation of protein depolymerization; is a positive regulation of supramolecular fiber organization
Regulates: positively regulates microtubule depolymerization
Aspect: biological process
Evidence codes: IDA direct assay; IEA electronic annotation; IMP mutant phenotype

Genes annotated directly (2):
- spas (spastin): involved in, IMP PMID:15242610; IDA PMID:15823537; IMP PMID:17452528; IDA PMID:18202664; 1 more
- mlt (mulet): involved in, IMP PMID:22885996
